regulation of definitive erythrocyte differentiation (GO:0010724)
Homo sapiens, miEAA, GO Annotations indirect mature

microRNAs (16):
hsa-miR-142-3p hsa-miR-183-5p hsa-miR-200c-3p hsa-miR-29a-3p hsa-miR-29b-3p hsa-miR-29c-3p hsa-miR-3130-5p hsa-miR-335-5p hsa-miR-423-3p hsa-miR-4482-5p hsa-miR-4764-3p hsa-miR-500b-3p hsa-miR-5682 hsa-miR-585-5p hsa-miR-601 hsa-miR-6871-3p
